Organism: Gallus gallus
Source: miEAA, miRBase Seed family mature

microRNAs (1):
gga-miR-3534

microRNA set: GUGGGUU
